# stereocilia ankle link complex (GO:0002142)

Organism: Mus musculus
Source: miEAA, GO Annotations indirect mature

microRNAs (14):
mmu-miR-3086-5p, mmu-miR-7b-5p, mmu-miR-181a-5p, mmu-miR-15a-5p, mmu-miR-1199-5p, mmu-miR-30e-5p, mmu-miR-223-3p, mmu-miR-324-3p, mmu-miR-1195, mmu-miR-451a, mmu-miR-3089-5p, mmu-miR-297a-5p, mmu-miR-541-5p, mmu-miR-340-5p
